# TG(20:2n6/20:4(8Z,11Z,14Z,17Z)/22:4(7Z,10Z,13Z,16Z))

Organism: Homo sapiens
Source: Harmonizome dataset HMDB Metabolites of Enzymes
Set type: metabolite
Association: protein-metabolite associations by manual literature curation
Measurement: association by literature curation

Genes (34):
PNPLA4, LIPF, DGAT1, PNLIPRP2, MGLL, CEL, PNPLA3, CETP, APOB, LIPE, CPT1A, CES1, MOGAT1, P4HB, MOGAT2, PNLIP, DGAT2, LIPA, APOE, MOGAT3, PLB1, LIPG, LPL, CD36, APOA4,
CPT1B, MTTP, APOA1, PNLIPRP1, APOC3, APOA5, CPT2, SLC27A1, LIPC

Link: http://www.hmdb.ca/metabolites/HMDB53593
